Organism: Homo sapiens
Source: Harmonizome dataset Sanger Dependency Map Cancer Cell Line Proteomics
Set type: cell line
Association: gene-cell line associations by differential expression of genes across cell lines
Measurement: protein expression by mass spectrometry

Higher abundance (99):
CLSPN, ZMYND11, RPL30, PTRH2, MXRA7, SCUBE1, GCC1, MRPL12, MADD, HGS, CHTF18, VAMP2, SUN5, EFCAB5, ZMYM3, GMIP, STX8, TGFBR2, NIPBL, PHF5A, CLGN, PARG, ERGIC1, HSPE1, TFAM,
PKN2, GRIPAP1, CCDC33, SCG3, NMNAT3, PRR11, AGPS, RBM7, HS1BP3, WDR37, GCLM, LRRC20, RAB31, ZNF185, PDCD2L, PFKP, EFHD2, HIBCH, MRFAP1, WNK2, PSMD2, ISG20L2, KDM2A, RPL6, SAR1A,
RALB, FKRP, TNS1, DHX40, TSSC4, NT5E, SRXN1, NFU1, SLCO4A1, EPHB4, ANXA7, ACTG1P22, RPL37A, TUBB6, ZCCHC8, PCIF1, ASPA, KEAP1, SEMA4B, HSD17B12, PHRF1, SNAPC4, SUPV3L1, ITGA2, DNAJC10,
TSEN34, RFT1, ERCC6, APC2, SAFB2, ERCC1, ITGB6, MRPL53, MBP, FAR1, CLASRP, NDUFAF2, SSH3, TIMM44, RAB3D, CNNM3, SPTY2D1, TSN, NHERF2, SLC38A10, KRI1, RPP40, MYDGF, GNPNAT1

Lower abundance (99):
ACADL AGO1 ARGLU1 ARIH2 ATP6AP2 ATXN3 BAP1 BCL2L13 C2CD5 CAPN7 CCNA2 CHUK CLDN18 CMYA5 CNOT10 CNPY3 CNTN5 COG6 COL5A2 CYB5A DAZAP1 DCDC2 DDC DDX23 DPCD
DPP7 DRD2 FAM76B FCHSD2 FOXP1 GAK GALNT7 GGPS1 GHRH GRM5 GUSB HIRIP3 IFT20 ISCU IST1 ITM2B JAGN1 KAT7 KIF3B LOC105375028 LOC105376171 LOC105376797 MAP2K2 MAPK14 ME3
MET MISP MOCS3 MTG2 MUC2 MYO1G NEURL4 NFRKB NFYB NIT2 NPTX1 NRM NTPCR OPTN PEX11B PIK3R1 PMPCB PNKP POLR3E PREPL PTGIS RAB43 RGS3 RHOT1 RSRC1
SAP30 SCML2 SH3GLB2 SLC25A4 SLC52A2 SMARCD1 SMC1A SMC3 SNX33 SRPK1 STAT2 STAT3 STRIP1 SUPT3H TAF5 THOC3 TIPE3 TOM1 TRMT2B UFSP2 WDR33 WDR5 YEATS4 ZMAT2

Gene list: NCI-H1915
cell line derived from Non-Small Cell Lung Carcinoma Metastasis (Cell Model Passports, SIDM00763)
Link: https://cellmodelpassports.sanger.ac.uk/passports/SIDM00763
